THNSL1 (Homo sapiens): relations recorded in MSigDB transcription factor motif sets

THNSL1 has its expression controlled by E4F1; MAZ; MIF; RFX1; SP1.